Organism: Homo sapiens
Source: DGIdb

Targets (4):
- THRB (thyroid hormone receptor beta): DTC
- NFE2L2 (NFE2 like bZIP transcription factor 2): DTC
- AHR (aryl hydrocarbon receptor): DTC
- MAPT (microtubule associated protein tau): DTC

Compound: 3-METHYLCHOLANTHRENE
